SUMF1 (Homo sapiens): relations recorded in curated interaction databases

SUMF1 interacts with ARSA (BIND/IntAct/BioGRID) [PMID 16368756, 26186194, 28514442, 33961781]; ARSF (BioGRID) [PMID 33961781]; ARSG (IntAct/BioGRID) [PMID 28514442, 33961781]; ARSK (BioGRID) [PMID 33961781]; ARSL (BioGRID) [PMID 33961781]; B3GNT3 (BioGRID) [PMID 33961781]; BTNL2 (BioGRID) [PMID 33961781]; COL4A6 (BioGRID) [PMID 26344197]; CRLF1 (BioGRID) [PMID 33961781]; CST11 (BioGRID) [PMID 33961781]; CTRC (IntAct/BioGRID) [PMID 26186194, 28514442, 33961781]; ECEL1 (BioGRID) [PMID 33961781]; EDN3 (BioGRID) [PMID 33961781]; ERP44 (IntAct/BioGRID) [PMID 28514442, 33961781]; FBXO2 (BioGRID) [PMID 33961781]; FUCA1 (IntAct/BioGRID) [PMID 28514442, 33961781]; GALNS (BioGRID) [PMID 33961781]; GGH (BioGRID) [PMID 33961781]; GNS (IntAct/BioGRID) [PMID 28514442, 33961781]; IDS (IntAct/BioGRID) [PMID 15962010, 26186194, 28514442, 33961781]; IFNA21 (IntAct/BioGRID) [PMID 28514442]; IL5RA (BioGRID) [PMID 33961781]; KLK1 (BioGRID) [PMID 33961781]; KLK15 (BioGRID) [PMID 33961781]; KLK2 (BioGRID) [PMID 33961781].
SUMF1 interacts with LIPG (BioGRID) [PMID 33961781]; LY86 (BioGRID) [PMID 33961781]; LYPD4 (BioGRID) [PMID 33961781]; MSRA (BioGRID) [PMID 33961781]; NAAA (BioGRID) [PMID 33961781]; NCR3 (BioGRID) [PMID 33961781]; NXPH3 (BioGRID) [PMID 33961781]; OMD (IntAct/BioGRID) [PMID 28514442]; PI15 (BioGRID) [PMID 33961781]; PNLIP (IntAct/BioGRID) [PMID 28514442, 33961781]; PRG2 (BioGRID) [PMID 33961781]; PRSS2 (BioGRID) [PMID 33961781]; PTGES2 (BioGRID) [PMID 33961781]; SGSH (IntAct/BioGRID) [PMID 15962010, 33961781]; STIM2 (IntAct/BioGRID) [PMID 28514442, 33961781]; STS (IntAct/BioGRID) [PMID 28514442, 33961781]; SULF2 (BioGRID) [PMID 33961781]; SUMF2 (IntAct) [PMID 15962010]; SUN2 (BioGRID) [PMID 33961781]; TAFAZZIN (IntAct/BioGRID) [PMID 26186194, 28514442, 33961781]; TGOLN2 (BioGRID) [PMID 35696571]; TNFSF13 (BioGRID) [PMID 33961781]; TOP3B (BioGRID) [PMID 35748872]; TRIM67 (BioGRID) [PMID 36215168]; TXNL4B (BioGRID) [PMID 35831314].